Organism: Homo sapiens
Source: Rat Genome Database Pathway Ontology annotations
Evidence codes: EXP inferred from experiment

Genes annotated directly: EXP from SMPDB (29):
PLA2G4B CYP4F8 AKR1C3 CYP2B6 GGT1 PRXL2B CYP2E1 CYP2C8 CYP2J2 PTGDS EPHX2 ALOX12B LTC4S TBXAS1 CYP2U1 ALOX15 CYP4F3 PTGS2 PTGS1 ALOX5 GPX1 ALOX15B ALOX12 CBR1 LTA4H
CYP4F2 CYP4A11 PTGIS PTGES

Pathway: acetylsalicylic acid pharmacodynamics pathway
The actual targets of acetylsalicylic acid known as aspirin were discovered after the drug was marketed. It was believed that it acts upon the central nervous system, but its true mode of action is to  irreversibly inhibit  cuclooxygenase enzyme COX-1 and to a lesser extent COX-2, thus suppressing the downstream production of prostaglandins and thromboxanes. Genetic variations can cause differences in the response of the organism to the drug.
Identifier: PW:0001615
Parent terms: is a acetylsalicylic acid drug pathway
